Disease: ablepharon macrostomia syndrome
Species: Caenorhabditis elegans
Database: Alliance of Genome Resources disease annotations
Description: A syndrome characterized by ablepharon, macrostomia, abnormal external ears, syndactyly of the hands and feet, dry and coarse skin or redundant folds of skin, absent or sparse hair, genital malformations and developmental delay and that has material basis in heterozygous mutation in the TWIST2 gene on chromosome 2q37.
Identifier: DOID:0060550
Synonyms: AMS
Parent terms: is a autosomal dominant disease; is a syndrome; is a Multiple Abnormalities; is a Macrostomia; is a Eye Abnormalities
Evidence codes: IEA electronic annotation

Associated genes (1):
- hlh-8 (Twist-related protein): implicated via orthology, IEA based on TWIST2 (Hsa), twist2 (Dre)
